Gene set: HP_ABNORMAL_CIRCULATING_CARNITINE_CONCENTRATION
Species: Homo sapiens
Database: MSigDB 2026.2.Hs, Human Phenotype Ontology
Description: Abnormal circulating carnitine concentration. Any deviation from the normal concentration of carnitine in the blood circulation. []
Exact source: HP:0010967

Members (24):
ACAD8 ACAD9 ACADM ACADVL COL7A1 CPT2 CTNS DLD EHHADH GATM HADH HMGCL MCCC1 MCCC2 MMP1 MT-TE NADK2 NDUFA2 NDUFAF6 SCO1 SLC22A5 SLC25A20 SLC34A1 TRMU
